kidney cancer
Rattus norvegicus, Rat Genome Database disease ontology annotations

A urinary system cancer that is located in the kidney.

Identifier: DOID:263
Synonyms: cancer of kidney; cancer of the kidney; kidney cancers; malignant neoplasm of kidney except pelvis; malignant tumour of kidney; renal cancer
Parent terms: is a urinary system cancer; is a Kidney Neoplasms
Child terms with annotated genes: nephroblastoma (90); childhood kidney cancer (6); renal carcinoma (6473)
Further genes annotated only to more specific terms: 6503
Evidence codes: ISO sequence orthology

Genes annotated directly (3):
- Fgf9 (fibroblast growth factor 9): ameliorates, ISO PMID:26183774
- Bap1 (BRCA1 associated deubiquitinase 1): ISO from ClinVar PMID:21874000
- Ppargc1a (PPARG coactivator 1 alpha): ISO PMID:23150719
